immune response-regulating signaling pathway
Homo sapiens, Gene Ontology annotations

The cascade of processes by which a signal interacts with a receptor, causing a change in the level or activity of a second messenger or other downstream target, and ultimately leading to the activation, perpetuation, or inhibition of an immune response.

Identifier: GO:0002764
Synonyms: immune response-regulating signalling pathway
Parent terms: is a signal transduction; is a regulation of immune response
Child terms with annotated genes: immune response-activating signaling pathway (318); immune response-inhibiting signal transduction (47); immune response-regulating cell surface receptor signaling pathway (309)
Aspect: biological process
Further genes annotated only to more specific terms: 384
Evidence codes: IDA direct assay; IEA electronic annotation

Genes annotated directly (3):
- CLEC4E (C-type lectin domain family 4 member E): involved in, IEA
- CTSH (cathepsin H): involved in, IDA PMID:16822283
- LAT2 (linker for activation of T cells family member 2): involved in, IEA
